Creatinine
Homo sapiens, Enrichr library PhenGenI Association 2021

Set type: genes mapped to variants associated with a trait
Resource: https://www.ncbi.nlm.nih.gov/gap/phegeni

Genes (493):
DYSF, CERS2, FUT9, RPL7AP7, RPL17P20, RPL10P13, PRP4K, ZDHHC20, TRIM4, TRPC7, PTPRD, CACNA1S, FRMD4A, KCNQ1, RPL7P20, SMYD3, NIP7P1, KBTBD2, SCG2, LSM6P1, DCDC1, ALMS1P1, AIMP1P2, RPS27P27, CTAGE12P,
UBA52P1, LRP2, MCPH1, ESRRG, RNU5E-7P, OR2S1P, LOC101928278, LINC00499, DDX1, MTND2P17, MIR148A, PACRG, STK3, MRPS35P1, TGFBI, HMGB3P27, RPS7P4, MTND2P8, RNA5SP173, GRID2, HAVCR1P2, REG3G, IPO11, ZBTB14, GPLD1,
TPI1P1, COPRS, RAB4A, GRM7, MSRA, LINC00536, LOC101928212, LOC101927797, RPS3AP17, SETBP1, NOCT, PREX2, RNA5SP133, RPL30P11, MPHOSPH6, TUBG1, MTND2P21, SLC7A6, IGSF23, SIPA1L3, A1CF, RAC1P4, OR7H2P, ADAM24P, MROH3P,
RPS8P3, TBX2, MIR1202, FAM32DP, SAR1A, MGC27382, MPPED2, AFG2B, ATXN1, LINC00347, SALL3, SLC34A1, RPL36P6, HCG25, GTF3AP4, ADAM28, KIAA1958, UMOD, PTCHD3P3, LINC00276, KRT18P24, ARL15, CASC8, INAVA, SLC47A1,
CDH9, RPS15AP34, DACH1, CDH6, CACNA1D, TSPAN9, C16orf95, PPIGP1, RPS20P10, PIGU, LOC100506444, COL22A1, KIF2A, MIR3125, LINC00494, CEACAM22P, FLRT2, AADACL2, EEF1A1P21, RPS27P4, KCNH1, ZNF391, GRM4, LGMNP1, SHH,
DAOA, GABRB1, DPEP1, AKR1B10P2, ISCA1P2, CMAHP, RNU6-21P, NAV3, LINC00290, CRY1, OR7A1P, GOLGA1, GRID1-AS1, POF1B, LOC101928478, MRPS31P1, OTP, NFATC1, DOCK4, MXRA7, SUPT3H, RNA5SP273, LOC101929628, OR7A3P, SYPL2,
ANK3, LINC00343, SLC37A1, NR5A2, GALC, COX6A1P3, AKAP1, R3HDM2, ANGPT2, SLC7A2, LOC102723802, PSMA5, CCDC66, PRKAG2, LINC01492, SMYD2, DROSHA, PTMAP8, COL11A2, GLIS3, IGSF11, GCKR, PID1, LINC01101, MIR4642,
UQCRHP4, CGAS, LINC00502, CDH13, TNFSF18, KDM5C, EN1, WDR37, PREX1, MYO16, SESN1, JPH2, RNF152, PPIAP24, RPS8P8, CLNK, FGFR3P4, PRKG1, MSI2, SDCCAG8, FAM217A, CELF2-AS1, TMEM132E-DT, RXRB, CLSTN2,
TFDP2, RAB19, DCC, ACVR2A, VN2R2P, IGSF9B, FH, PAK5, SLC12A8, CNTN1, IL21R, DISC1FP1, FOXO3, ZIM2, RNPS1P1, FBXL20, MIR4508, ZNF70P1, GRIK2, HIGD1AP4, ZSCAN18, EBF1, CACNA1C, SHROOM3, SLC22A2,
RBFOX1, RPS3AP5, KRT8P21, GNAI2P1, RPLP0P9, TNRC6B, FEZF1-AS1, MBP, APOD, RSBN1L, THAP12P7, NACAP9, SYT14, SNX29, SLC27A6, DDHD1, DOK5, OR2AL1P, SLC14A2, EIF4G3, LINC00703, SRGAP3-AS3, CASP9, ADAM12, SUMF1,
COX6CP6, RPA2P2, NME8, CEP128, SLC6A13, PIP5K1B, MED6P1, DICER1, SILC1, ALMS1, NPAS3, ANXA9, ALPL, IZUMO3, LTBP1, LINGO2, ZNRF3, HSPD1P22, EPB41L3, MIPEPP3, SHANK2, CYP26A1, KCNK9, RORB, OR13C7,
RPL36AP23, MAPRE1P1, RPL17P45, GLRX3P2, IDI2, MIR548AD, IRX3, LOC102467147, RYR3, HNRNPA1P47, SETP7, KIF4B, UBE2Q2, CASC18, DDX18, SPINK2, EGFEM1P, DDX43, PGAM1P4, NALF1, PFN1P10, VN1R55P, GLI2, TP53INP2, NPR3,
NCAM1, MANCR, RSL24D1P9, NEGR1, CHMP1A, SH3GL2, ZNF204P, GATM, RNF220, MKRN1, MIR365B, LINC00927, KCNK1, COL18A1, AHCYP5, ADGRA3, ERC2, TMEM244, LDLRAD4, TBC1D32, PIK3R1, WNT7A, ST6GAL2, LINC01512, SLC28A2,
MAGI1, GPC5-AS1, HCG24, COL17A1, PRR5L, PCDH9, RNF32-DT, ZNF135, ASCC3, SUMO2P4, APOOP5, PHTF2, FLJ33581, RPL7P23, HDAC9, ADGRG6, LINC01030, TRPS1, MARK2P11, NAT8, MIR5186, RPL10AP3, TUSC1, NTNG2, LLPH,
CBLB, MRPS36P1, THADA, TMEM132B, SLC2A9, SLC25A5P2, MATN2, MIR548X, FHIT, KRT8P26, RPL31P40, GALR1, BCAS3, LRRN3, ARF4P4, COX6B1P7, ADAM10, PDILT, KIAA1549L, GPC6, NAALADL2, TMEM60, SCN8A, AP5B1, FBN2,
SLC4A1APP2, PHLDA1, SLC24A4, LOC101927676, PEG3, FEZF1, NOX3, GAPDHP53, MIR4697, LMCD1-AS1, PRKCH, PHACTR1, SPOCK1, CEP57L1, SORL1, NFYAP1, MIR297, FCF1P3, ST6GALNAC5, INO80, CNIH3, DBIP2, PDZRN4, LINC01029, RPSAP12,
RERG, CEP192, ANXA1, KIF21B, RPL7P61, DLGAP1, ETV5, TRAM1L1, GATA3, GRIA4, CCL1, PURPL, ARHGAP44, ISG20, TENM3, LOC401478, SOX11, ASAP1, ZNF354A, STC1, MICALL2, UNCX, CYP24A1, CEP89, MANBA,
CRBN, CREB3L2, BBS9, RPS3AP46, KC6, BMP4, INSIG2, LOC90768, LYPLA1P2, DNAJC16, FMNL2, LOC101927502, VEGFA, CRNDE, FIGN, CXCL13, SPATS2L, ARHGAP24, CA10, WDR72, LINC01014, MIR4756, ADAMTS9-AS2, DNAH7, FAM107B,
SLC7A9, ELAVL4, LRRIQ3, IZUMO1, RIOK3P1, MAP3K21, MIR1321, N4BP2L2, GOLGA6L2, RPS26P13, RPL15P2, OPCML, RPS3AP9, PSMC6P2, ST13P3, HECW2, SKIL, PWWP2AP1, MRPL48, DHFR, ARHGAP22, FDPSP1, GLIS3-AS1, CYCSP6, PLXNA2,
RPL24P6, ANKRD20A19P, MIR100HG, RPL21P80, KCNIP4-IT1, CELF2, GPR101, TMPRSS15, CCT2, ACSS3, RPL12P4, NRG3, SLC26A7, MICG, EFCAB11, RPL3P9, HSDL2, DAB2
